Pathway: Fertilization
Species: Rattus norvegicus
Database: Reactome, Enrichment Map gene sets
Identifier: R-RNO-1187000.1
Note: members projected from human orthologs

Genes (16):
Acr, Catsper1, Catsper2, Catsper3, Catsper4, Catsperb, Catsperd, Catsperg, Cd9, Hvcn1, Hyal5, Izumo1, Izumo2, Izumo3, Izumo4, Kcnu1
